Organism: Homo sapiens
Source: Enrichr library Orphanet Augmented 2021
Set type: genes associated with a disease
Resource: http://www.orphadata.org/

Genes (107):
ARHGAP11A ASPM ATAD2 ATAD5 ATR ATRIP BLM BRCA1 BRCA2 BRIP1 BUB1 BUB1B C5orf34 CCNA2 CDC45 CDC6 CDCA2 CENPE CENPF CENPI CENPU CEP152 CEP55 CHEK1 CIP2A
CKAP2 CKAP2L CLSPN CPAP DBF4 DEPDC1B DLGAP5 DNA2 DTL EME1 ERCC6L ESCO2 EXO1 EZH2 FANCB FANCD2 FANCI FBXO5 GINS1 HASPIN HELLS HJURP HMMR KIF11 KIF14
KIF15 KIF18A KIF20B KIF23 KIF2C KIF4A KNL1 KNTC1 MCM10 MCM4 MCM8 MELK MKI67 MTBP NCAPD3 NCAPG NCAPG2 NCAPH NDC80 NUF2 NUP107 NUP155 NUSAP1 ORC1 PARPBP
PCNT PLK4 POLA1 POLE2 POLQ PRC1 RAD18 RAD51AP1 RAD54L RBBP8 RFC3 RFC4 RFWD3 SASS6 SGO1 SGO2 SHCBP1 SKA3 SMC2 SMC4 STIL TICRR TMPO TOP2A TOPBP1
TPX2 TRAIP TTF2 TTK WDHD1 WDR76 ZWILCH

Gene set: Seckel syndrome ORPHA:808
